BRD3 (Homo sapiens): relations recorded in MSigDB transcription factor motif sets

BRD3 has its expression controlled by FOXA1; FOXO4; PITX2.